GO term: T cell homeostatic proliferation
Species: Rattus norvegicus
Database: Gene Ontology annotations
Description: The non-specific expansion of T cell populations within a whole or part of an organism to reach to a total number of T cells which will then remain stable over time in the absence of an external stimulus.
Identifier: GO:0001777
Synonyms: resting T cell proliferation; resting T-cell proliferation; T lymphocyte homeostatic proliferation; T-cell homeostatic proliferation; T-lymphocyte homeostatic proliferation
Parent terms: is a T cell proliferation; part of T cell homeostasis
Aspect: biological process
Evidence codes: ISO sequence orthology

Genes annotated directly (1):
- Bax (BCL2 associated X, apoptosis regulator): acts upstream of or within, ISO
